# HSF4 (heat shock transcription factor 4)

Organism: Homo sapiens
Source: ChEA3 tissue library, liver
Content: genes co-expressed with the factor in samples of this tissue

Co-expressed genes (300):
NOL3, RP11-5A19.5, KAT2A, CRIPAK, FAM229A, FBXL8, ENGASE, IDUA, GLI4, INO80E, MZF1, YJU2B, NSUN5P1, FLYWCH1, KIFC2, GIGYF1, RP11-532L16.1, ADAMTS10, CDK10, MATCAP1, ZNF862, CDK5RAP3, TAFAZZIN, CCHCR1, RP11-231C14.4,
MAN2C1, RP11-46B11.2, D2HGDH, QTRT1, VENTXP2, RP11-2C24.9, MB, OR10AH1P, UBTFL3, CEP164, UBTFL6, FAM166AP2, AC012306.2, ABCC3, AE000661.36, KLF3P2, IGIP, PDCL3P3, B3GNTL1P1, AC117490.2, LRRC14, HEXD, LYPD1, PILRB, POLM,
SH2B1, RP11-603J24.7, RP4-630J13.1, RP11-108B14.1, SPG7, IL22, RP11-586E1.1, RP11-544M22.3, RNF207, TSC2, FCSK, DEFT1P2, NPIPB15, MARK2P10, WDR90, KCNJ1, BMS1P13, MYOZ2, UQCRBP2, NPIPB11, IL20, FAM90A12, VPS9D1, MYL2, TRAV35,
NDUFA3P3, ANO8, LMNTD2, RECQL5, ZMIZ2, BMS1P9, ASIC3, WDR13, MYO15B, TBC1D17, LENG8, VDAC3P1, AGAP3, AC255093.2, MAFK, PDSS1P2, TMEM184A, RPL21P119, ZFTRAF1, PRR14, NEB, RP5-827A12.2, RP13-685P2.8, DCST2, AHSA2P,
STX10, EFCAB9, RP11-1109M24.7, PCED1A, TBC1D3L, TEPSIN, RP11-29O13.1, DUSP23, SSX13P, RP1-62D2.4, RP3-343K2.4, NOXA1, COQ8B, ZNF358, RP11-452D2.1, TMEM174, MAPK8IP3, AC092580.1, MTG1, RPL36AP29, SELENOO, EML3, RP11-123J14.4, TMEM175, EEF1A1P1,
KCTD13, RP11-206L10.2, CTC-412M14.6, AC083855.5, DXO, CIAO3, CLDN8, CLASRP, RP11-156G14.6, METRN, PIGCP2, RP11-10I6.2, RP11-187C18.4, LAMTOR3P2, EME2, ANKS3, RP11-274B21.3, RP1-241P17.7, NRBP2, RAP2CP1, MT-CO3, CLCN7, SNRPEP5, CCDC57, RHOT2,
RP4-631H13.4, MLXIPL, AC000111.4, RP11-667M19.1, FASTK, RPL3P11, ANKRD24, HDAC10, CSRP3, MTND3P25, LCN12, CLK2, TPCN1, PRKRIP1, ALS2CL, HNRNPA1P22, PCSK4, SHROOM1, TMEM259, RP11-814E24.1, ENKD1, RAP1GAP, LOC440461, NPIPB3, FAM193B,
EXD3, TELO2, NDUFB4P6, TBCD, MPND, ARHGEF15, ASLP1, TRAV8-6, E4F1, GALR3, MT-ATP6, RP11-161N3.3, RP11-15E18.5, LPIN3, RING1, WDR97, MIB2, WASH7P, AC000095.9, TNS2, CROCC, BAIAP3, LMF1, NPHS2, CDK18,
DUS1L, GPT, JMJD7-PLA2G4B, FHIP2B, ABCB8, SH3GL1P3, FAM3A, GAK, RPS7P1, RP11-357G3.2, GTF2IP6, ZNF76, TCHP, CPNE7, TMEM198B, RFNG, RP11-80N2.2, CDKL3, LZTR1, CCER2, TRIM56, FAAP100, IGKV1D-12, GAA, LRSAM1,
SLC38A10, BTNL9, NPEPL1, TAF1C, ANKZF1, STAT6, SHFL, RP11-142L1.3, GOLGA8B, CIMAP1B, PPP1R16A, RHBDD3, TNFSF12, DRC4, RP11-567O18.1, MRI1, MYH7, CAMKMT, ABCA2, SMYD1, PARP10, ZSCAN22, GTF2IP20, PEX10, BORCS8,
CACNA1G, FO538757.1, PRM3, CDIPT, TNFRSF14, LIMS2, ARHGEF10L, HMGB3P22, RPSAP37, MYH14, CRTC2, DNAJB2, GTF2IP13, AC008264.4, NAPRT, ANKRD23, SAFB2, PRODH, MUM1, ACAD10, RAB40C, TYK2, CTC-344H19.6, KRI1, CXXC1,
MTG2, GSDMD, SIRT6, TRAPPC14, TLE5, CAPN15, ISOC2, ZBTB48, STPG3, CENPUP2, AGAP6, SNRNP70, SLC17A9, INPP5E, BRAT1, NPIPA7, CTDSP1, RP11-34P13.15, SDCBPP1, SPSB3, CHRD, PIDD1, RHBDF2, RXRB, UPK3BL1
